Organism: Mus musculus
Source: Alliance of Genome Resources curated wild-type expression
Aspect: anatomical structure

Genes expressed here (3):
- Hoxa13 (homeobox A13): (TS23, RNA in situ) PMID:21267068
- Dach2 (dachshund family transcription factor 2): (TS23, RNA in situ) PMID:21267068
- Axin2 (axin 2): (TS28, RNA in situ)

Structure: urachus
Identifier: EMAPA:18323
Parent terms: part of urinary system
